Organism: Drosophila melanogaster
Source: Gene Ontology annotations
Aspect: biological process
Evidence codes: IMP mutant phenotype

Genes annotated directly (2):
- Usp5 (Ubiquitin specific protease 5): involved in, IMP PMID:35393473
- Yod1 (Yod1 deubiquitinase): involved in, IMP PMID:35393473

Further genes annotated to more specific terms (2):
- puf (puffyeye)
- Skp2 (S-phase kinase-associated protein 2)

GO term: positive regulation of double-strand break repair
Any process that activates or increases the frequency, rate or extent of double-strand break repair.
Identifier: GO:2000781
Parent terms: is a positive regulation of DNA repair; is a regulation of double-strand break repair
Regulates: positively regulates double-strand break repair
Child terms with annotated genes: positive regulation of double-strand break repair via homologous recombination (2)
